Transcription factor: USF2 (upstream transcription factor 2, c-fos interacting)
Species: Homo sapiens
Database: ChEA3 tissue library, upper GI
Content: genes co-expressed with the factor in samples of this tissue

Co-expressed genes (300):
ADAM15, TAF15, MINK1, GBP2, ARRDC1, ACOX1, HPS6, APH1A, SORT1, PODXL, RASSF5, RUSF1, ENTPD6, EVPLL, STAT6, ABHD17C, MFSD2A, EWSR1, SBNO2, GIMAP8, RPL4, MAPKAPK2, MAT2A, HLA-E, DPP7,
CTSD, EIF4G2, PHB2, IL13RA1, SH3BP5L, EIF4A1, RNPEPL1, PSKH1, CDC42BPB, VMP1, RHOD, CD93, MTND2P28, MCL1, ITPR2, DDX39B, SERINC3, FOXN1, MICALL1, PANX1, SEC14L1, WNK1, SLC45A3, ZC3H4, PRDM1,
PLCB3, TNIP2, DOCK9, IL4R, CAPNS1, KDR, KCTD5, DGKZ, CLPTM1, ACP5, CAMTA2, FEM1B, PTPN6, ACTN4, ZBTB7B, DNAJC5, ZNF837, GFUS, DLST, ASB13, PLEKHM2, STK16, ANXA11, RPL3, VAC14,
PRDM4, EDEM1, FASTKD4, EHBP1L1, GALNT14, PPP6R1, B3GALT4, EFCAB14, SPNS2, PFKFB4, TMEM63B, SLC39A7, ADD1, F13A1, ARHGEF18, NOP56, PPP4R3A, EPS8L2, GSAP, RC3H2, PTK6, GRB7, PLEKHG6, MAPK3, RASSF10,
SRCAP, NIBAN2, MGAT5, CTTN, CEP170B, ZGPAT, DDX5, PDIA3P1, NCSTN, PPP1R13B, CCDC71, DTX2, NOP53, TP53I11, ME1, EPHA2, ZNF768, RPS6KA2, ERF, AP1G1, MXD1, CCDC47, STK40, SEC24C, QSOX1,
ATP2A2, DKC1, LLGL1, EEF2, ATL2, ZYX, MAN2B1, FOSL2, ETF1, S100A14, GYS1, MBOAT1, ADIPOR2, NR1D1, PLEKHN1, GP1BA, PLEKHM1, TRIM47, ELOVL1, GATA2, FKBP8, MFSD1, UBAP2, CNFN, CPSF1,
ILRUN, KRT32, MAFK, RAPGEFL1, CHAC1, CEACAM1, DUOXA1, DENND1C, GAS6, ANKRD27, HTATIP2, LRP10, SUSD6, IL22RA1, TPSAB1, BICD2, SBF1, PLXNB1, CYSRT1, BHLHE40, ADCY9, S100A3, SQOR, EPAS1, UTY,
PICALM, WNT6, TCAF1P1, TESK1, DEF6, DNASE1L1, CCDC85C, CRYBG2, IGF2R, GALNT3, CNOT12, CD68, THBD, UBASH3A, NCF2, PTGS1, ZNF812P, TP53INP2, IGFBP3, TDRD7, HECTD3, PTER, SLC36A1, GNA15, JADE2,
IRX4, TMEM129, WDR1, LDLR, IL1RN, DDX11L2, ELMO3, LRATD2, DVL1, ANAPC2, MYZAP, VASP, TXNDC11, RPS10-NUDT3, GNL3, ZC3H7B, DUSP5, MFN2, TGM5, CAPZB, TAOK2, IL10RA, DYSF, HIRA, DPP9,
SDR16C5, RP11-368J22.2, SLC35C1, ARHGAP23, TGFB1, TNFSF10, ANKRD52, PLEKHF1, KIAA1217, NR2C2, PIK3R5, HR, SLC34A3, APP, KIF1C, FPGS, CTSB, NDST1, HIF1A, CASP3, IL1R2, SKI, TTLL12, NFE2L1, CD163,
ADM, NLRC5, SRSF5, BLTP2, TRIM25, IL17RA, PLXNA1, FBRS, DOCK6, ITSN2, KLF13, GAS2L1, PCYT1A, CLUH, CAB39, STXBP2, CNOT11, HSF4, SH3GL1, ETS1, CKMT1A, NLRX1, TFE3, RIOK3, DBNL,
CLTB, CPTP, MTSS2, GUCD1, UBAP2L, CDV3, TRAF3, UBC, BLTP3A, USP6NL, EIF4A2, SEC16A, RAPGEF5, EIF4G1, USP7, DAG1, SEC61A1, TRAF1, RIPK3, RAPGEF1, C6orf132, RNF169, RP11-668G10.2, FAR2P4, IQGAP1
